mitral valve leaflet
Mus musculus, Alliance of Genome Resources curated wild-type expression

Identifier: EMAPA:18628
Parent terms: is a cardiac valve leaflet; part of mitral valve
Aspect: anatomical structure

Genes expressed here (14):
- Mef2c (myocyte enhancer factor 2C): (TS25, immunohistochemistry) PMID:23468913
- Col1a1 (collagen, type I, alpha 1): (TS25, RNA in situ) PMID:18816857; (TS26, immunohistochemistry) PMID:17029294; 1 more
- Acta2 (actin alpha 2, smooth muscle, aorta): (TS23, immunohistochemistry) PMID:32151560
- Col3a1 (collagen, type III, alpha 1): (TS25, immunohistochemistry) PMID:18816857; (TS26, immunohistochemistry) PMID:17029294; 1 more
- Flna (filamin, alpha): (TS25, immunohistochemistry) PMID:20549728
- Tubb3 (tubulin, beta 3 class III): (TS25, RNA in situ) PMID:22242143
- Col1a2 (collagen, type I, alpha 2): (TS25, immunohistochemistry) PMID:18816857; (TS26, immunohistochemistry) PMID:17029294
- Glis1 (GLIS family zinc finger 1): (TS25, immunohistochemistry) PMID:31112420
- Wnt3a (WNT family member 3A): (TS25, RNA in situ) PMID:19961844
- Hapln1 (hyaluronan and proteoglycan link protein 1): (TS25, immunohistochemistry) PMID:23468913
- Wnt7b (WNT family member 7B): (TS25, RNA in situ) PMID:19961844
- Tns1 (tensin 1): (TS25, immunohistochemistry) PMID:26301497
- Pitpnb (phosphatidylinositol transfer protein, beta): (TS25, immunohistochemistry) PMID:26301497
- Col12a1 (collagen, type XII, alpha 1): (TS25, immunohistochemistry) PMID:18816857
